(3Z)-N,N-DIMETHYL-2-OXO-3-(4,5,6,7-TETRAHYDRO-1H-INDOL-2-YLMETHYLIDENE)-2,3-DIHYDRO-1H-INDOLE-5-SULFONAMIDE
Homo sapiens, DGIdb

Targets (23):
- LCK (LCK proto-oncogene, Src family tyrosine kinase): inhibitor; GuideToPharmacology
- NFKB1 (nuclear factor kappa B subunit 1): DTC
- SMN1 (survival of motor neuron 1, telomeric): DTC
- AURKB (aurora kinase B): inhibitor; GuideToPharmacology
- USP1 (ubiquitin specific peptidase 1): DTC
- STAT6 (signal transducer and activator of transcription 6): DTC
- YES1 (YES proto-oncogene 1, Src family tyrosine kinase): inhibitor; DTC, GuideToPharmacology
- SRC (SRC proto-oncogene, non-receptor tyrosine kinase): inhibitor; GuideToPharmacology
- APOBEC3F (apolipoprotein B mRNA editing enzyme catalytic subunit 3F): DTC
- GNAS (GNAS complex locus): DTC
- APOBEC3G (apolipoprotein B mRNA editing enzyme catalytic subunit 3G): DTC
- HBB (hemoglobin subunit beta): DTC
- MPHOSPH8 (M-phase phosphoprotein 8): DTC
- AURKC (aurora kinase C): inhibitor; GuideToPharmacology
- DRD1 (dopamine receptor D1): DTC
- LYN (LYN proto-oncogene, Src family tyrosine kinase): inhibitor; GuideToPharmacology
- EHMT2 (euchromatic histone lysine methyltransferase 2): DTC
- SMN2 (survival of motor neuron 2, centromeric): DTC
- BRSK2 (BR serine/threonine kinase 2): inhibitor; GuideToPharmacology
- CYP3A4 (cytochrome P450 family 3 subfamily A member 4): DTC
- KCNH2 (potassium voltage-gated channel subfamily H member 2): DTC
- CYP1A2 (cytochrome P450 family 1 subfamily A member 2): DTC
- GMNN (geminin DNA replication inhibitor): DTC
